ER to Golgi transport vesicle membrane
Gallus gallus, Gene Ontology annotations

The lipid bilayer surrounding a vesicle transporting substances from the endoplasmic reticulum to the Golgi.

Identifier: GO:0012507
Synonyms: COPII coated vesicle membrane; endoplasmic reticulum to Golgi transport vesicle membrane; endoplasmic reticulum-Golgi transport vesicle membrane; ER to Golgi constitutive secretory pathway transport vesicle membrane; ER-Golgi transport vesicle membrane
Parent terms: is a transport vesicle membrane; is a coated vesicle membrane; part of COPII-coated ER to Golgi transport vesicle
Child terms with annotated genes: COPII vesicle coat (11)
Aspect: cellular component
Evidence codes: IBA biological aspect of ancestor; IEA electronic annotation; ISS sequence or structural similarity

Genes annotated directly (2):
- SEC22B (SEC22 homolog B, vesicle trafficking protein): is active in, IBA | located in, IEA
- SLC30A5 (solute carrier family 30 member 5): located in, IEA; ISS

Genes annotated directly: located in, IEA (16):
SEC24C, SREBF1, PEF1, SEC24A, SEC24B, SREBF2, STX17, SEC23A, SEC23IP, SEC23B, SEC24D, VMA21, PDCD6, SCAP, SEC31B, SEC31A

Genes annotated directly: is active in, IBA (6):
GOSR2, SEC16A, SEC16B, USO1, VTI1A, VTI1B

Further genes annotated to more specific terms (1):
SAR1A
